Gene class: Pituitary gland - Lactotropes (cell type enriched in tissue)
Species: Homo sapiens
Database: Human Protein Atlas

Genes (179):
ACOT7, ADD2, AFF3, ALCAM, ALDH1A2, ALK, AP1S1, ARHGAP36, ARHGAP44, ARK2C, ASB4, ASIC4, ATP9A, BET1, C3orf80, CCNO, CDH18, CELF3, CERK, CFAP95, CLASP2, CLGN, CMIP, CNIH2, COL19A1,
CTXN2, CXXC4, CXXC5, DCAF12L1, DCAF12L2, DENND5B, DGKE, DIRAS1, DLG4, DRD2, DZIP3, EEIG1, FAAH2, FAM163A, FBLN7, FMN1, FNDC9, GABRA4, GABRG2, GALNT14, GNG3, GNG4, GPR139, GPR153, GPR52,
GPR6, GPR63, GPRIN1, GRAMD1B, GRIP1, GRM5, HDGFL1, HEPACAM2, HMX3, HTATSF1, HTR1F, HTR4, IFT27, IGFBPL1, IGSF1, INA, INHBC, INHBE, ITM2C, JPH4, KCNA2, KCNC2, KCND2, KCNJ5, KCNJ9,
KCNV1, KIF3C, KSR2, LIN7B, LMBRD2, LMTK1, LOXHD1, LRRTM4, MADD, MAL2, MAML3, MAPRE3, MMD2, MYT1, MYT1L, NAALAD2, NACAD, NBEA, NLGN1, NMU, NPBWR1, NRCAM, NSF, NYAP1, OLFM1,
OLFM3, OSBP2, OTOGL, PAK6, PCDHB9, PCLO, PDCL2, PDE11A, PDE8B, PHTF1, PKD1L3, PLCL2, POU1F1, PRKG2, PRL, PRRT2, PSD, PTPRD, PTPRN2, QSOX2, R3HDM2, REEP1, RGS8, RIMS1, RIMS2,
RLN1, RNF150, RTN2, SAMD12, SATL1, SCAMP5, SCML4, SCN2A, SCN3A, SCN3B, SEZ6L2, SHISAL1, SIX6, SLC27A2, SLC6A15, SLC6A17, SNAP25, SORL1, SPATA7, SRRM3, SSTR1, STAMBPL1, STRIP2, STXBP1, STXBP5L,
STYK1, SYN1, SYN2, SYT5, TENM4, THRB, THSD7A, THY1, TLCD3B, TLE4, TMEM158, TMEM179, TMEM200A, TMEM244, TNR, TRAPPC9, TRPV6, TSPAN13, TTC39C, VAMP2, VDR, VWA7, VWC2L, WSCD1, XKR4,
XRCC1, YIPF2, ZNF382, ZSWIM5
